Congenital myasthenic syndrome due to defective nuclear membrane protein
Homo sapiens, Orphanet rare diseases and associated genes

Identifier: ORPHA:719914
Parent terms: is a Postsynaptic congenital myasthenic syndrome

Associated genes (1):
- TOR1AIP1 (torsin 1A interacting protein 1): disease-causing germline mutation(s), PMID:33215087
